Organism: Homo sapiens
Source: miEAA, miRTarBase mature

microRNAs (37):
hsa-miR-1285-3p, hsa-miR-1827, hsa-miR-196a-3p, hsa-miR-25-3p, hsa-miR-3187-5p, hsa-miR-32-5p, hsa-miR-34b-3p, hsa-miR-363-3p, hsa-miR-367-3p, hsa-miR-3929, hsa-miR-4325, hsa-miR-4478, hsa-miR-4503, hsa-miR-4537, hsa-miR-4649-3p, hsa-miR-4722-5p, hsa-miR-4746-3p, hsa-miR-4768-3p, hsa-miR-485-5p, hsa-miR-508-5p, hsa-miR-5189-5p, hsa-miR-5690, hsa-miR-612, hsa-miR-6512-3p, hsa-miR-661,
hsa-miR-6720-5p, hsa-miR-6808-5p, hsa-miR-6860, hsa-miR-6884-5p, hsa-miR-6893-5p, hsa-miR-7160-5p, hsa-miR-766-3p, hsa-miR-7703, hsa-miR-92a-3p, hsa-miR-92b-3p, hsa-miR-939-3p, hsa-miR-940

microRNA set: CARD6
